QR.pa
Caenorhabditis elegans, Alliance of Genome Resources curated wild-type expression

post-embryonic cell of pedigree QR.pa

Identifier: WBbt:0007282
Parent terms: is a post-embryonic cell

Genes expressed here (11):
- toe-2 (Target of ERK kinase mpk-1): (Nematoda Life Stage, in situ reporter) PMID:24961802
- pig-1 (Maternal embryonic leucine zipper kinase): (Nematoda Life Stage, in situ reporter) PMID:16774992
- unc-40 (Netrin receptor unc-40): (Nematoda Life Stage, in situ reporter) PMID:8861903
- mom-5 (Protein mom-5): (Nematoda Life Stage, RNA in situ) PMID:25373777
- mig-13 (Abnormal cell migration protein 13): (Nematoda Life Stage, in situ reporter) PMID:23784779
- ani-1 (Anillin-like protein 1): (Nematoda Life Stage, in situ reporter) PMID:25843030
- cor-1 (Coronin-like protein cor-1): (Nematoda Life Stage, in situ reporter) PMID:23784779
- vang-1 (Vang-like protein): (Nematoda Life Stage, RNA in situ) PMID:30532125
- mig-2 (Ras-related C3 botulinum toxin substrate 1;Signal recognition particle protein): (Nematoda Life Stage, in situ reporter) PMID:9298900
- egl-46 (Transcription factor egl-46): (Nematoda Life Stage, in situ reporter) PMID:11274062
- cam-1 (Tyrosine-protein kinase receptor cam-1): (Nematoda Life Stage, RNA in situ) PMID:25373777; (Nematoda Life Stage, in situ reporter) PMID:10476968
